CCDC38 (Homo sapiens): relations recorded in curated interaction databases

CCDC38 interacts with BIRC3 (BioGRID) [PMID 30948266]; GAPDH (IntAct/BioGRID) [PMID 30021884]; PPIB (IntAct/BioGRID) [PMID 30021884].